Disease: Familial Cerebral Cavernous Malformation
Species: Mus musculus
Database: Rat Genome Database disease ontology annotations
Identifier: DOID:9001136
Synonyms: Familial cavernous hemangioma; Familial cerebral cavernous angioma
Parent terms: is a cerebral cavernous malformation
Child terms with annotated genes: cerebral cavernous malformation 2 (1); cerebral cavernous malformation 3 (1); cerebral cavernous malformation 4 (1); cerebral cavernous malformation 5 (1); cerebral cavernous malformation 1 (3)
Evidence codes: IEP expression pattern; ISO sequence orthology

Genes annotated directly (2):
- Ace (angiotensin I converting enzyme): ISO PMID:20488708
- Cand2 (cullin associated and neddylation dissociated 2 (putative)): IEP PMID:31426861

Further genes annotated to more specific terms (6):
Pik3ca, Krit1, Ptgis, Map3k3, Pdcd10, Ccm2
